OTX2 (orthodenticle homeobox 2) (part 2 of 8)
Homo sapiens, GTRD 20.06

Method: at least one ChIP-seq meta-cluster of the factor in the promoter, -1000 to +100 bp from the transcription start site

Bound genes, continued:
FZD9, VPS37B, SELENOH, AC022509.3, BHLHE22, LOC105375344, HPF1, S100A1, ENSG00000184414, ESCO1, CLASP1, UBE2V1, AC090138.1, ENSG00000224616, BCL6, ENSG00000226554, RBAK, CCNC, AP003086.1, MIR644A, ZNF207, ELOA-AS1, COPE, HOXD9, AC022150.2,
AQP5, LINC01550, KEL, AARS2, WDR81, TAFA4, AC009305.1, ZNF646, ZNF200, ZNF100, PYROXD2, FLVCR1-DT, ENSG00000277206, ENSG00000259784, AL022323.2, CEP170, ERCC2, CCDC93, GTPBP3, SLC38A2-AS1, ENSG00000239793, ENSG00000274819, RCBTB1, RCOR2, KIF20A,
PDK3, AOAH, PAFAH1B2, PRKACA, NUFIP2, LARS2, PAWRP1, PTGER4, FGFRL1, ENSG00000273658, PGAP3, SEPTIN7P13, ZSWIM4, TMEM219, RPL35A, ZNF84-DT, PYCR1, LOC124904522, ENSG00000279684, RBM8A, TCEA1, NDUFS6, TRBV6-5, SOX7-AS1, GCSH,
PGAM1P5, FRY, EXD1, AC093248.1, PDE4B, ELFN2, HEATR5B, UCK1, MCTP2, AC099788.1, ZKSCAN7, RN7SL273P, DDX25, KIZ, PTPRD-DT, ENSG00000242814, AKAP14, MICALL2, VRK1, ENSG00000132832, SNX33, DAB2, RPL23, MICOS10-DT, SPRY4,
RANGRF, PRKAG1, AP4S1, RPGRIP1L, MT-TL2, TTK, KCTD21, AL161729.1, RPL32P27, LINC02202, E2F2, CAPRIN2, MRPS34, C11orf96, TRPC2, YAE1, AC113386.1, AKNA, ACTR3, ENSG00000250195, ENSG00000278928, SNX32, MAPRE2, SULT6B1, ELL,
ENSG00000222024, AC004691.1, ZSCAN5A-AS1, MANCR, AL354956.1, NUDT18, ENSG00000260870, RRS1-DT, SNX30-DT, SEL1L3, CTTNBP2NL, TMTC3, AC011933.4, TWSG1, CNN2, ENSG00000174495, NGFR-AS1, DACT3, APIP, ENSG00000269646, ENSG00000241859, AC092067.1, GLUD1, ASMER1, AC136475.4,
M6PR, SULF2, STIL, EEF1G, CTNNBL1, VMA21, MGAT1, LMOD3, DYNC1I2, BRIP1, HOXD8, MFSD2A, ELOVL2-AS1, AP003680.1, ENSG00000204060, LOC105376588, AKAP6, NOA1, KRT8P52, MIR4740, CTR9, CFAP36, ENSG00000254879, PDE4A, SACK1H,
ENSG00000264057, TET2, AC079834.2, EPHA4, SNORA7A, PPP1R12A, F2RL2, PACSIN2, ARPP21, HBQ1, ENSG00000279983, MITF, SIL1, ATP5MF-PTCD1, SLC38A3, RPL36A-HNRNPH2, CBX4, MTIF2, EFTUD2, ZNF250, MIAT, INCA1, BBS5, ENSG00000268564, PWP1,
LINC00323, CEMIP, USP31, ENSG00000132204, TAOK3, AC021534.1, DDX18, SNORA64, MPHOSPH6, DUSP16, NADK, LOC100420658, APTR, MTCO3P27, CINP, LOC101927690, RUSF1-DT, CFAP20DC-AS1, TTC29, AC026202.3, ADCYAP1, EHD4, CCDC74A, WDR18, EGF,
TMEM272, DENND1C, ENSG00000225579, TMEM67, ENSG00000188280, DOC2A, MED24, STX8, SUGP2, LRTM1, ENSG00000203395, BICD2, SKAP1-AS2, RNU6-240P, IL23R, MARCHF5, CDC42BPA, MTMR7, RRN3P1, NFE2L1, TRIOBP, AL445623.1, AARSD1, HECW1, ALDH6A1,
BTBD1, ENSG00000232702, SUPT3H, ENSG00000242759, POFUT3, CNTNAP1, TRBV5-7, AC112495.1, ALG10, XRCC5, PDZRN3, INTS6L-AS1, ENSG00000229259, CMC1, ENSG00000233672, MIR486-2, ENSG00000260874, MRPL28, AC108142.1, ENSG00000249026, C5orf22, EFHC1, FUZ, CEP250, ENSG00000235997,
MED12, AC068726.1, RPL13P5, MNS1, MOCS3, ZNF543, AC090115.1, PDE8A, SMDT1, ZNF675, TCP1, ZNF852, FMO2, LOC105371083, AL357552.2, AC116351.2, SINHCAF, ALG10B, RNA5SP44, PUM3, BAZ2B, PPP5D1P, SMCR8, NIPA2, ENSG00000260774,
MSANTD3, THAP9-AS1, DHX30, H4C12, AL139124.1, ENSG00000233860, NSD2, TIFA, SOX2, HBP1, RAD50, ZBTB44-DT, FLYWCH1-AS1, ING5, GRID2, NDRG1, PREPL, AC009154.2, ZNF816, ECI2-DT, ENSG00000231468, DNAJC13, FOXI1, LOC124902280, RPL9P12,
UIMC1, SCLT1, SNORD18C, EPOR, AC084781.2, MPPED2, HEXB, ERV3-1, PTENP1-AS, CDC42, CHD9, EED, CARS1, SLC25A14, RRAS2, KREMEN2, AL121772.2, AC104461.1, IGFBP3, LINC02945, MISO1, SPSB1, TREX1, CCDC149, LINC01600,
PLD5, ELF4, IFITM3, CDKN1B, ENSG00000214593, HIGD2B, C1GALT1P3, SH3PXD2B, VAMP4, SH3BP5L, EVPL, GRHL2, UNC13A, ACO2P1, ST7-OT4, TBL3, ZNF516-DT, CARD8-AS1, ENSG00000224547, SLC71A3P, ENSG00000258301, CDK19, AC110716.1, RPUSD1, CCNT2,
FNIP2, LOC124900637, AC008731.1, ABCE1, ENSG00000224157, IFI35, ENSG00000258636, CALB2, CHRM1-AS1, GAB3, PELI2, DDX52, NRXN1-DT, MYL6B-AS1, BRINP1, SNHG21, LRRC1, LMCD1, RPSAP15, SNX30, ENSG00000262560, TCIM, AL513324.1, ZBTB38, ENSG00000226702,
PSMD7-DT, DDHD2, RN7SL336P, MARCHF1, ENSG00000267146, RASAL2, LPCAT3, C1QL3, CCDC169-SOHLH2, NDUFB11, BIN1, GUCY2D, AC007375.3, ENSG00000214265, GPR146, ENSG00000224289, SPINK4, MYO3B-AS1, ENSG00000255958, CIMAP1B, BCKDK, RAPGEF3, INSL6, LIMS2, AL133410.2,
LOC105370792, OR52E1, KLHDC7A, MYOT, DICER1, TNFRSF1A, PTGS1, ENSG00000272645, CYP2S1, ZNF502, PFDN5, PTPRD-AS1, ATP2A1-AS1, CD164, LOC102724710, PRSS35, MTARC1, MTHFD2P7, SNORD42A, ENSG00000226419, GPKOW, MPP3, DECR1, LOC101929106, ENSG00000259466,
GNG12-AS1, PIERCE2, SLC66A1, UCK2, SLC12A5-AS1, XKRX, LDB2, RPSAP36, ZNF705A, KRTAP10-7, KATNA1, STAMBP, ABCA3, ISCA2, LOC124900551, LHX9, IGSF21, ENSG00000238344, NDOR1, ENSG00000234811, MSTO1, IKZF2, KLHL34, CIDEC, AC090948.2,
SYNJ2BP, ENSG00000186369, EEPD1, SLC35E3, RBM41, TPR, AL354892.2, TFAM, NEDD1, CTDSP1, ENSG00000254522, ENSG00000266086, SEBOX, MAP2K1, GPR158, CCDC157, ZNF667-AS1, ST3GAL5, TRIM48, MATR3, SNORA10, TLN2, MARCHF6, MYL12B, ARMC6,
COL9A2, ELOCP18, DPH6-DT, TRBV28, CLEC4C, ENSG00000235371, ARMC1, AKAP9, ZSCAN16, CAMKMT, NSMF, SDCBP2-AS1, ZNF175, UBA5, ENSG00000231770, GUSBP2, IER2, TMEM253, USP34, CCR8, PA2G4, ALDH18A1, RPL10, RNA5SP116, SKA2,
SPATA4, GEMIN6, ATP6V1A, HSPB3, DOK7, SAMTOR, ZMIZ1-AS1, CFAP20DC, AC124067.4, LINC00690, FOXF2, FCRLA, SQLE-DT, MED15P9, ENSG00000255790, CPAP, BCO2, ERCC6L2, LRFN5, ANKRD26, SOD1, ENSG00000267173, RNA5SP160, IRS1, AKIRIN1,
ACP1, KPNA5, RPRM, CCL28, AUH, SUGP1, MT1A, TOPORS, ELP3, LPAR3, ENSG00000229282, CACNB3, EIF5A, ENSG00000196951, TBC1D10B, ENSG00000271192, ENSG00000251011, SSR1, FARS2-AS1, AC012645.4, HSPD1, MAP3K3, RAB11FIP4, ENSG00000228265, BLVRB,
ENSG00000236005, LNX2, DAO, TPST1, ZNF518A, E2F8, MIR4665, NIFK, ZNF563, C7orf25, SPTSSA, KIF23, RILP, INPP4A, MIR3185, TIAL1, CEP295, ENSG00000256637, ERGIC1, ZNF22-AS1, PRKCSH, LINC00656, POLE2, MUSK, ENSG00000274874,
ENSG00000280360, UBE2Z, SAYSD1, BORA, LOC124904795, RIGI, ENSG00000242945, RFESD, ENSG00000259641, GLT1D1, AL121906.1, SH3GL3, CLCC1, LINC02363, EDNRB, HYDIN, CCDC9B, KPTN, AC093904.1, TJP1, CFAP44, MLLT6, SNORD26, EMC3, MAFK,
LINC01053, ENSG00000266013, SIAH3, OARD1, TOGARAM2, SMIM20, CILP, WDR70, MIR4734, EVA1CP6, KRT42P, SIRT2, IL12A-AS1, UBE2R2-AS1, LINC02798, PLK4, GSTM3, AC067747.1, CLMP, AP000347.2, C2CD2L, KAT6B, GABBR2, NUDT4, ZNF527,
KRT83, PCDHGC4, TAF6L, ZFHX3, ESR2, CCDC183-AS1, RBKS, RPS4X, HSD17B1, THAP1, LACTB, TMT1A, RPPH1-2P, MSMO1, AC012508.1, ZNF24, RNU6-647P, KCNMB2, PVR, UBR5, SALL3, RPL39L, LOC102723324, TBC1D19, ENSG00000237842,
ELOF1, IQCK, PLSCR4P1, LUZP1, INTS7, AMIGO3, SCAI, SLC25A6P3, MIR6793, C8G, AFP, AC243585.2, KLF13, RN7SL399P, GRWD1, ENSG00000226200, SPTBN1, MEX3C, SAC3D1, TTPAL, DMRTA1, SMYD1, TXNL4A, MOXD2P, AC010223.1,
KIF21B, CFAP91, ZC3H4, SNRPD1, UNKL, ZNF414, LDLRAD3, MTND5P11, ENSG00000283179, ARMCX3, ENSG00000243300, MUTYH, ENSG00000229931, RNF121, ATM, ENSG00000278967, CANX, LINC02284, CDCA8, RBBP5, CDC5L, GNAS-AS1, RNVU1-27, ZNF415, ENSG00000267640,
ATP6V1H, CLTA, LOC124902847, SNORD1A, XRCC3, RBM39, AP000757.2, MIR4679-2, VPS18, LINC02997, ENSG00000250330, RNU6-7, LINC02537, ZNF276, TNFAIP3, HLA-DPB1, ENSG00000228681, GALNT14, CA8, ATF7IP, HNRNPUL2, NUP58, AC243967.3, SAE1, NSFL1C,
RN7SKP26, TRMO, FAM157A, TMEM69, AC093512.1, ZNF2, PLPP5, ENSG00000263958, PSKH1, SPATS2L, ENSG00000269514, SNAPC2, TENT4A, SNORD46, SNX25, LINC00242, PEX1, MS4A4A, PICALM, RNU6-685P, TLCD3B, AC064836.3, TXNDC11, IFT20, AC010976.1,
THUMPD3-AS1, TAFA1, KCNAB3, LINC01931, PDGFD, C10orf88, ENSG00000259115, CUX2, PPAN-P2RY11, ENSG00000254601, RN7SK, LINC01398, PSMC3IP, ENSG00000273571, ATP5MC1, KCNMB3, RNF40, MMS22L, AL109741.3, SLBP, AC025918.1, GPRIN1, RPS15AP29, PPFIA4, ENSG00000260410,
MIR4466, DCTN6, ANKDD1B, SORD, SPRYD7, ENSG00000188185, RN7SL75P, RAD51-AS1, RPP14, LIAS, DOP1A, AC015802.5, ENSG00000269054, FAM66B, TM2D3, TTC1, TMEM41B, PRPSAP2, REST, UBE2C, MAX-AS1, MTND5P29, VPS13D, CTDSPL2, DLL1,
BDH2, ENSG00000257839, PPM1D, HNRNPA3P15, FKBP1A, PRAMENP, AL161729.4, TRAPPC5, ENSG00000267905, CDH24, MIR3671, CER1, SPINDOC, MEMO1P4, PGS1, EPCIP-AS1, KCNJ11, ENSG00000219375, MT-CO3, GMPR, ENSG00000271100, AMD1, COL19A1, AC012404.2, Vault,
ENSG00000278200, ARHGAP44, ENSG00000279619, ZNF542P, SMAP1, SNX4, NOL4L, TUBA4B, CYB5D1, RAB3IP, CNDP2, ENSG00000259280, TOMM7, LRRFIP1, AC245187.2, GPN2-AS1, ACAT1, PITHD1, ZNF121, LINC01972, C2CD4A, SP1, ILK, MPI, NINJ1,
RASGRF2, HPS3, C8orf48, ENSG00000234683, TMOD3, RHOBTB2-AS1, ENSG00000283411, USP19, FXYD7, MAP3K12, CD274, AL162724.1, CIPC, RNF24, ZBTB43, AC129492.2, ENSG00000226773, RNU1-1, ZNF680, CASZ1, ABHD11, RNU4-39P, RN7SL176P, WDR77, NHSL1,
AP003393.1, ENSG00000259564, SNRNP25, AMER1, KCTD8, ENSG00000236333, ENSG00000228430, APPL2, BPTF, MRPS9-AS1, MAGEA12, RPL37A, LINC01985, LOC389199, CDK17, TMEM238L, AC090692.1, CHRM5, ENTPD7, NODAL, RMST, TIMM10, PGRMC2, PHLPP2, LINC01140,
PRR14L, AFAP1L1, MARCHF3, PRKAR2B, BCL2L11, LARGE1, DPM2, LTA4H, ARID3A, ZNF66, AL139099.4, KDM5D, ENSG00000251309, MDK, OPN1SW, CEBPG, REPS1, S100A16, MED20, AUTS2, ZNF818P, NFATC2IP, FAT1, TEFM, ENSG00000277732,
RBM42, ENSG00000255445, OAZ2, DNAAF8, PPP2R5C, ENSG00000260608, ANKRD11, VCP, ZBTB4, ENSG00000255921, PSME2, AL078581.3, ADAM15, OVCA2, ENSG00000267699, NFKB1, AC007780.1, DNAAF11, ENSG00000267165, ESPNL, TMCC1-DT, APP, MIR6839, AL512408.1, AL122017.1,
ENSG00000226668, ART3, MIR210HG, GABRB2, AC104472.1, KIFC2, OR10U1P, IL2RG, LOC124907890, GPBP1L1, PBX1-AS1, APOLD1, DDX55, ENSG00000275372, ZNF699, ENSG00000255136, NEDD9, GCH1, NENF, ZNF587, GNRHR, HACD2, ENSG00000279863, PSENEN, AC008403.3,
ENSG00000259642, SLC2A5, BRD7, ARR3, STARD7, ENSG00000235060, MORN4, FABP3, SLC25A43, ANKRD42-DT, LINC02955, TRPC6P5, UBASH3B, POU4F2, RNA5SP255, SAFB, ITGAE, TACC3, TFAP2E-AS1, FIS1, SCAANT1, RSRC1, AL133419.1, GRB10, ENSG00000251604,
AC019209.1, COG6, AC103925.1, CTNNAL1, UBE3B, MOK, ENSG00000226268, EFCAB12, ZNF394, MIR4708, PHC3, SLAMF8, AP000350.5, LRRC46, ATXN1, RFWD3, RPL7AP29, NKIRAS2, PLAC9, NAMPT-AS1, AL445248.1, SLC30A5, Z82244.2, TWIST1, ENSG00000233643,
SNCAIP-AS3, ETFRF1, ENSG00000258384, SLC24A1, STK35, AHI1-DT, MT-TK, HGS, DEPDC1, ENSG00000271086, INTS6, LNCOG, BACC1, RNA5SP354, ENSG00000280202, ENSG00000213204, RNF185, GDF9, MBD2, ENSG00000258017, SLC28A2-AS1, EEF2KMT, LINC02757, GREM2, TENT5C-DT,
ENSG00000272237, FRAT1, PSD, AMBRA1, YBX1, OR52E8, PGF, OR13Z1P, AC246785.3, ENSG00000272145, LIN7B, NSDHL, LINC01074, VPS26B, CNTN4-AS2, ENSG00000261813, ACSF2, TENT4B, SPTAN1, RBM3, PSAP, ENSG00000281192, GOLGA8A, LINC02240, ENSG00000257767,
DDX31, TGIF1, MCCC1, ARHGAP21, CACNA1F, RNU6-433P, RIMS3, RFX8, ENSG00000237126, AF129075.2, VPS13B-DT, AC073046.1, TMEM92, AC110769.2, STRIP2, HGD, ARHGAP40, TCHP, RETREG3, ARPP21-AS1, ENSG00000278963, RRAGD, MRPS30-DT, UNK, LOC105375875,
EPB41L1, RNU6-722P, NUP210, NOS2, CERS2, AC099314.1, XPC, RN7SKP220, VWA1, AL162258.2, LINC01278, DDAH1, ZNF589, PMAIP1, MME, AL096803.4, ENSG00000268643, LINC02525, C2CD4D, GLYATL1, RAD54L, MT-CO1, KHK, PCLAF, CORO7-PAM16,
ARHGAP27P1-BPTFP1-KPNA2P3, PHC1, NEURL1, ENSG00000271412, GLIPR1L1, CT75, CIB1, AC008539.1, IGFBP7-AS1, ENSG00000279137, MIR1282, DTHD1, C2orf68, OTUD6B-AS1, ZIK1, NAF1, SDCBP2, CSTF2, ZXDB, LINC00379, RNU6-1039P, MIR6079, CITED2, STARD3, ENSG00000233581,
MIR4512, PRMT7, ANKRD33BP1, KALRN, SERPING1, MIR4500HG, KRT7-AS, AP003119.3, PGLS-DT, TBC1D16, C2orf42, YARS2, DLL4, LINC01089, SLC35A1, LRP3, WFS1, TMEM222, RNU6-99P, MTCO1P38, CSTF2T, LINC01619, INHBE, HDAC6, CCZ1P1,
RN7SKP169, TOR4A, OTUD1, ERMN, KANK1-AS1, UFC1, AC090572.3, MACROD1, C8orf82, ENSG00000261439, TMEM234, AASDH, KGD4, SNORA26, CASP6, AC003102.1, LOC124902826, ABTB2, THOC6, PROSER1, CD70, LINC02281, KBTBD8, NDUFV1, VWF,
MIR4733, PPM1H, LINC01124, RAB31, AC025465.3, NPIPB2, ENSG00000230821, RSPO2, PSRC1, ZNF41, MTCL3, GNGT1, DORIP1, ZNF56P, AAK1, GPATCH2L, ENSG00000263237, ENSG00000205464, FOXO3, AP000777.2, LOC101927608, LOC102724023, EFHD2, ARHGAP11B-DT, LOC101927344,
LINC01837, FRMPD1, ILDR1, SLC38A2, RAX, ENSG00000234267, BOC, ZNF285, ENSG00000253552, UBXN8, ENSG00000258038, RGS22, AJ003147.2, AC125494.1, FEM1A, AL592166.1, RNU6-218P, C9orf153, ZC3H11A, ZW10, ENSG00000166272, GATA6, HPS5, MKNK1, GPX4,
AC087683.2, SCARNA20, GLIS2-AS1, TYW1, LOC124906148, RPS7P11, ACSL6, AP001107.3, SLC1A5, TRAJ49, FMNL1-AS1, PI4K2B, AC011498.1, PRKDC, CLDN10, ZNF329, TOM1L2, CCNK, AC092119.2, LOC124903670, SLC25A16, LPP, PLEKHA5, MIR302C, SNORD93,
LOC105376805, TSFM, NEURL2, ELOVL4, SNORD13, Z97353.2, MARCHF2, NCOA3, NANP, ATXN7, PHB1P17, RN7SL521P, LENG8-AS1, SNORD27, GALNT10, BECN1, ENSG00000230021, GNE, CSTPP1, IGBP1, RMRP, ENSG00000226804, C11orf71, ENSG00000181222, ADPGK,
ENSG00000202344, BTBD7, RAB28, FLRT3, ENSG00000259275, ENSG00000266904, LOC105370409, IQCM, GASK1B, ENSG00000256837, AC005486.1, LOX, DMPK, AC108134.2, SAP30-DT, PSEN1, LOC105372430, TMPPE, NPHP1, APH1B, ARL4A, BAP1, TPCN2, PLEKHB2, ITGB6,
ANGPT1, ENSG00000278957, HAPLN2, ENSG00000260927, LEMD1-DT, SLC39A4, MSH6, DHFR2, RN7SL774P, AP003717.1, LINC02754, ZCCHC8, LOC101928782, ENSG00000236341, PCCA, PRAG1, USP20, SSR2, MIR3163, LOC124900476, SLC71A2, ENSG00000255439, NAA50, NR0B1, SAG,
HSP90AA1, AC020661.2, ENSG00000236021, FLYWCH2, INTS13, NEUROG2, SNORD115-3, PCDH1, RNU2-51P, RBMX2, PM20D2, PDK1, OR5F1, ANKRD34A, TNFRSF10B, DPP4, CCDC88A, MIR302A, GIT2, AL449266.1, BDNF-AS, ENSG00000259522, ENSG00000258694, RAB30-DT, SNAI3,
RNF31, CCDC82, AC107220.1, ENSG00000231920, DEMA1, ANKS6, AC092279.1, ZNF232, PPP1R8, AP002768.1, MYORG, FBXO15, H2BC4, ENSG00000280138, FH, RNY1P5, ARHGEF26, TRGV5, M1AP, SUCO, SMCHD1, GASK1A, ENSG00000264148, TEX22, ENSG00000261886,
AC009283.1, LINC01016, TPI1P2, ZNF229, SRFBP1, RANBP6, SWI5, SNX27, SLC36A2, AGPAT1, TRAJ59, MAT2B, TACO1, PAQR9, ADAMTS9-AS2, EMC1-AS1, SRGAP1, ENSG00000278966, RANBP17, LOC124900541, SEMA3F, TCEAL8, ENSG00000227911, CACHD1, ENSG00000270842,
RPL34P10, GABRR2, RBM5, CPNE4, BEX3, CPSF7, ENSG00000228108, CLCNKA, ENSG00000232951, SDHB, PCNX1, ZNF529, LINC01844, CCND2-AS1, TIMM44, PHF7, COMMD10, LMAN2L, NANOS3, MYCL-AS1, ALDH1A1, ETF1, RASA2, ART5, FBXO11,
RFX6, FAM86B3P, ENSG00000237923, LENG9, GART, CPLANE2, BBS1, LINC00880, TBC1D30, SPATA2, ENSG00000261077, TTLL6, ENSG00000259685, RPLP0P10, ROCK2, TMEM167A, AC084116.2, ENSG00000269533, ENSG00000226355, AC010163.1, TPD52, ATF1, ENSG00000255254, GPT, GRHL3,
ENSG00000268107, FLOT2, GEMIN4, STUM, MYO9B, ENSG00000258311, ENSG00000279437, PELO, PDCD5, SUPT5H, TMEM121B, UQCR10, AC004702.1, ACYP2, MRM1, HMGCR, ZNF48, SLC16A10, PMS2P3, ENSG00000283623, TEX51, AL359962.2, SZT2, AC103952.1, RNF166,
LINC02039, SH3GL2, XPOT, RBM12B, ZNF295-AS1, RWDD3, GAD1, OSBP2, DHCR7, RNU6-1208P, AC073569.3, AP5Z1, LINC01210, PEDS1-UBE2V1, RNA5SP179, UBOX5, APCDD1, TMEM167B, RNU6-430P, FAHD2A, TRPC4AP, CCT3, KRABD1, MCM7, ABCA15P,
RPA1, GRIK4, RPL36, RNU6-194P, ENSG00000224505, FKBP9, EXOSC3, DSG2, TSSK1B, ENSG00000227008, CEP120, TMEM9B, CASC11, ENSG00000115239, KAT2A, LINC00929, R3HDM2-DT, C2orf72, ADAMTS9, DPPA2, IL6ST-DT, SLC35E4, CCNO-DT, ENSG00000232970, SNX12,
GUSB, ARHGAP31-AS1, MAPK4, SSX5, DAPL1, LOC124900364, RN7SL209P, ENSG00000257643, LEFTY1, SLC8A3, TBKBP1, TEAD2, SYT5, RNVU1-15, POMGNT2, SACK1A-AS1, RIC8A, GK5, C5orf24, NFIL3, RPAP1, AC078778.1, AL157700.1, NOS3, MTATP6P20,
RPL21P25, AC091736.1, COASY, ENSG00000237797, ALMS1, BRK1P2, SIRT5, ENSG00000275906, ENSG00000259910, TUBB2B, DRD3, MPRIP, BMAL1, RPL4, CRYZ, FUT4, WDR19, ENSG00000225813, FOLR1, ENSG00000258826, ARIH2OS, BCAS4, LSS, GSX2, H3C13,
BMP2K, HAUS1, COPS8-DT, AC090409.1, ENSG00000158169, RN7SL688P, LOC124900275, RAB2B, RRP1, AMZ2, ANKRD13C, GIHCG, ENSG00000237380, ENSG00000270562, GSTZ1, AFG2A, CADM1-AS1, MKLN1-AS, MRPL24, CAP1, ENSG00000250115, UBQLN1, AC003986.2, IQCH-AS1, SMIM10L2B,
TECR, LINC03098, CSTF3, ENSG00000256557, AP3D1, ENHO, SLC35G6, CAPN14, AP000474.1, ENSG00000235237, WDR6, MIR7111, MIR3926-1, VPS28, ENSG00000248209, CYRIB, AC096759.2, TNNC2, TRAJ41, PRKY, SLC22A11, PCYOX1L, MPPE1, PPIL1, OSBPL11,
PAOX, TTLL4, PABPC1L, NIT1, RNU7-45P, MMP17, FARSA, IKZF4, MBTD1, MIR3193, AKAP7, ENSG00000237158, LOC105371143, YY1AP1, INO80E, ENSG00000229982, ENSG00000230124, ENSG00000280302, AL354919.2, CACNB1, PRMT1, ZNF700, ZNF665, MAGEH1, DUT-AS1,
GORAB, KPNA1, LRRC3, TRAM1, AL353771.1, NHSL3, SCML1, ARMCX5-GPRASP2, HIVEP1, GNA13, SNTA1, ENSG00000225078, Z99774.1, WIZ, ZFHX2, CCDC38, MARK2, ENSG00000271784, RPS3AP18, RAMP1, AC005899.1, PLEC, GLA, MNAT1, CTTNBP2,
RRP7A, ENSG00000225561, SPRY2, MTLN, RUBCN, AC012178.1, NPRL2, MS4A8, AL137224.1, MIR6853, CASP4, ERMAP, ENSG00000268230, ADGRA2, AC106789.1, CELA2B, C8orf76, TGIF2, ENSG00000234863, TPCN1, PIP4K2B, CBLL1, TIMM8B, RNU7-71P, SNORD48,
ENSG00000258996, ENSG00000273217, AC087741.1, ZNF565, ENSG00000259288, AC126407.1, SAXO6, MTND3P21, IGF2BP1, ENSG00000279288, MTERF2, ENSG00000232065, TOX4, AP001160.3, MTND5P19, MIR216B, ENSG00000280665, HYAL2, XRN2, SPPL2A, NDUFA6, MIR4767, STRC, ZNF57, ST7L,
ENSG00000223725, SLC12A4, GFI1B, MATN3, EPHX2, AL022157.1, ANKS1B, ENSG00000213250, BEND6, MSANTD4, ENSG00000235848, GALP, ENSG00000236327, NKD2, MAST4, ENSG00000249014, RNU6-1137P, ENSG00000246982, AL158211.3, ENSG00000236437, HIVEP2, ACACA, LINC-PINT, ENSG00000275559, ENSG00000225513,
LOC101928014, ENSG00000234692, GXYLT2, AP001893.3, BAG4, TAF1D, METTL6, CREM, SLC30A6, ENSG00000260450, ENSG00000276418, PEX39, MEF2A, ASXL2, CLCN3P1, NUBP2, ENSG00000260641, MTCO3P21, CGRRF1, ZNF727, ENSG00000267321, ENSG00000251131, TMEM120B, SLC2A4, ABCD3,
DAGLA, CLDN15, HLCS, AC078828.1, GTF2A1-AS1, LOC105369147, AP003500.1, TBL2, MYO1D, ESR1, CLLU1, SPIRE2, BHLHE40-AS1, XPO1, NLGN2, ENSG00000273009, DHDDS, CXorf38, MRPS10P1, RPL31P13, C4orf33, RNU4-37P, ENSG00000225727, AC008608.2, DAP,
LRRC17, GAR1, LPP-AS2, CSF3R, ENSG00000188002, ZNF792, AC027801.4, TRAV41, RNU6-1233P, FBXO3, DPH2, ANO10, LOC105274304, SPAG4, PBX2, PRKCZ-DT, ENSG00000253677, NHSL2, PYGB, ANKRD31, RPS6KA1, ENSG00000254131, ORC4, AC084125.3, DGKZ,
ZNF385C, SH3YL1, APOLTP, ATXN2, GNG4, PTGES3, ENSG00000234685, STUB1-DT, B3GALT5-AS1, LINC01396, TRIM9, ASB15-AS1, MCF2L2P1, GPANK1, ERMP1, SNRK, AC009107.1, USH2A-AS2, HOXA1, PCDHGA1, AL135923.1, AC051619.4, AC008705.2, NAGLU, DDR2,
AP001269.4, RNU6-694P, YY1, ZNF765, MRPL22, C6orf136, ENSG00000253391, SLC39A3, ENSG00000263917, ERVK3-1, LINC01255, PITPNA-AS1, ZNF418, ZMIZ2, ENSG00000280554, BRD4, LINC00334, ZBTB14, RNU6-380P, SNX3, AP005432.2, DNAL4, POU4F1, TRIM24, KRT24,
CDC6, MSI1, DNAJC21, FRAS1, MYH9, MT-TD, SRRM1, SNORA73A, EPN2, RNU6-826P, RTEL1-TNFRSF6B, TNNI1, COPS7B, ZNF443, NFRKB, AC005180.1, FARS2-AS2, BROX, LINC01003, ZNF304, AP000944.1, RWDD4, NECAB3, MGC16275, SLC35F6,
ENSG00000255198, TMEM74, TPRN, GNPAT, GTF2F2, IP6K1, AC008154.2, EMP1, TXNDC12-AS1, BEST1, MED14, LOC100130357, ENSG00000237137, ENSG00000277035, HLTF, SPOP, ENSG00000258628, PAXBP1-AS1, MED26, FBXL19, UQCRB-AS1, AL136114.1, MYO1B-AS1, CCZ1, NAA40,
PGBD1, ENSG00000250174, CHPT1, SRRM5, CDK10, MAPK9, ZNF211, AC022447.6, RN7SL101P, AC133106.1, CDK7, ATP5F1B, BICRA, NEK3, AC135050.5, AP000997.2, PALS2, CENPP, CLMN, LINC01829, ENSG00000273537, TRMT61A, DPH5, SLC2A12, BABAM2,
PTGES2, SNORD65, LINC01322, ENSG00000279901, RN7SL267P, RNU6-365P, AC004852.2, AP005432.1, ENSG00000253379, WRAP53, DHX37, AC007029.1, TYMS, MYD88, AC006213.2, SIRLNT, STOX1, SLC25A22, AC126696.1, LGALS1, CFAP300, ENSG00000239527, DCLRE1A, AC011410.1, ENSG00000271853,
NUP85, BRMS1, AFF3, ENSG00000226024, LZIC, PBX4, AC064799.2, ENSG00000261423, HECTD2, ENSG00000277859, AP003171.1, SRPX2, PEX11G, ENSG00000258675, ZNF282, AL356309.2, RNU6-250P, TMEM167B-DT, ZNF221, SSR3, FCHO2, UHRF2, AC011815.1, MYO16, SPATA12,
SYT6, BAZ2A, AC087752.3, TTC16, ENSG00000248275, ENSG00000231856, RNU6-572P, GPC5-AS1, CRACD, PAX5, LINC00562, BTN3A3, HELLS, MIR3661, ENSG00000229388, MIR216A, CDH13-AS2, ENSG00000259108, ZNF791, CNIH1, COA7, AP001453.2, GPR157, PRICKLE1, MEOX2,
TTLL7, RBM22P1, TTC28, CDC23, MECP2, RHOF, ATG101, EEF2K, LPAR6, CHM, LOC101929073, MIR1302-4, NIPSNAP1, NUCB1, NASP, KCNH6, ENSG00000237301, SMG7, USP16, RBM25, KCNA5, AC099550.1, RIPOR2, CNTN1, DOCK7,
GRAMD1A, RBM15-AS1, AC005909.1, PBDC1, FBXL12, LOC124902045, TLX3, SYNJ1, UQCRFS1, BPNT1, MIR16-2, SUZ12, TUBGCP5, GPAA1, MRPS26, OLFM1, EXOC7, GLI4, BIRC2, LINC01559, ENSG00000248114, ENSG00000259827, ENSG00000245750, LOC101927259, TEX10,
RBM38, PAFAH1B1, ENSG00000178636, RGS7BP, THNSL2, TAS1R1, ENSG00000259833, LINC02032, DAP3, L3MBTL2, CCDC91, ZNF354C, GRAMD2B, CENPE, GCNT3, KRT18P17, RN7SL253P, RN7SL473P, PEX11B, FAM133GP, ENSG00000266707, C1GALT1, PRTFDC1, GEMIN2, LYPD2,
ZNRF1, IMMP1L, ENSG00000237193, LINC01455, P2RY10, RALA, DENND5B, ENSG00000214369, ENSG00000248121, RNU7-70P, SLC9A9, YIPF6, ARSF, VGLL2, ENSG00000250725, H3C12, RPGR, SAMM50, AL353770.4, LLPH-DT, SNRPN, DDOST, PAH, ENSG00000265342, DAZAP1,
RAP2C-AS1, GFOD2, LINC01411, DEFB108B, ZNF547, LOC124903667, UBE2CP2, LPGAT1, NQO2-AS1, PPP1R10, ZNF296, CWC25, MEIS1-AS2, SPTY2D1, RNU4-40P, CHMP4A, FAM120A, IPO13, RPL7AP26, AL356441.1, AL136964.1, ENSG00000225063, RAI1, SMG1P3, SNAI2,
ATF6, NUP93-DT, MAPT, ZNF747, SNORD59A, AL117341.1, HNF4A-AS1, FMO3, OLMALINC, POLR2H, DVL1, PLOD2, DSEL-AS1, WDR12, ENSG00000230526, RNU6-678P, TMEM209, KIF16B, AACS, AC116035.1, POPDC2, MAP1LC3B, CGGBP1, SPNS1, NCAPD2P1,
TRBV25-1, ECHDC3, HAUS2, EXOSC5, MIR933, ENSG00000156273, NARS2, HSPA12A, BCL3, COQ8B, RHOA, POLR2J3-UPK3BL2, ASH2L, MIR3123, PLEKHA6, SLC1A3, SKIC2, EPC2, INSIG1, VN1R13P, TKFC, TRIM71, KMO, MIR4506, FFAR4,
PDSS2, AC020922.4, SHTN1, NME3, DNAAF9, UBE2V2, RPRD2, ENSG00000225938, GATA3, SNRNP200, USP46-DT, FAM66C, CCZ1B, ZNF470, SUPT7L, SPATA41, ATP7B, TXNL1, EHHADH, ENSG00000283201, CUTC, LINC01535, P2RX6, DYNLT2, PHF19,
NCBP1, D2HGDH, NUDT3, PRKD3, ADA, AC242426.2, AC008759.3, SEMA3E, STX6, ALG11, IRF8, MINPP1, ENSG00000200741, SCN2A, ENSG00000256518, ELOB, RPL34P18, FAM174C, ENSG00000264630, ENSG00000275646, GIPC2, LINC01885, MDFIC, AC104564.5, LRRC27,
LINC01635, AL592494.2, TXNRD1, CCDC196, BLM, ENSG00000264187, CTBP1-DT, LINC01732, OR51R1P, TMC8, LINC02068, ZNF804B, SLC22A8, NCCRP1, IL16, DAP-DT, H2AC14, IPO5, CD46, EIF1AX, PCSK2, ENSG00000260018, XKR6, ENSG00000279401, ENSG00000267322,
RNU6-45P, DNMT3B, AC026474.1, HACD1, MIR4449, NUP50, SMC2, CDH2, WNK2, LOC124900346, RND1, ENSG00000223012, ENSG00000255390, MELK, ENSG00000279273, MAP2K2, OGN, GARNL3, AC012313.7, AL450263.1, LINC02473, PPM1L, ERICH6B, ENSG00000250835, KDM4A,
MANEA, EFNB3, GABRR3, IFI27L1, CNNM4, MTND3P13, ENSG00000272896, TPRG1LP1, AL662884.1, TAF7, ENSG00000216523, C1D, ENSG00000249378, ENSG00000225387, LAMTOR5-AS1, UQCRH, ENSG00000226233, NDUFAF4, AL133343.1, ENSG00000253720, TMEM39A, EDC4, ZBTB41, SNED1, ENSG00000228225,
DNAAF5, ZNF596, ENSG00000230914, ZNF106, AC115102.1, HAPLN1, LOC100130268, MTG2, WASF5P, PRR4, CD101, MTHFD1, NDUFS3, ENSG00000270969, ASNSD1, ENSG00000235352, MYNN, PDXDC2P-NPIPB14P, AC020661.4, SNORA80B, ENSG00000279024, ITPA, MRPL4, LINC01331, LOC105377366,
GPR161, ATP13A4, EMC6, AL591686.1, MGRN1, SCYL2P1, VANGL2, C11orf68, LRRC75B, ARHGEF2, ENSG00000163602, ENSG00000253049, PKMYT1, ENSG00000248444, LINC02898, ZMAT2, WDR37, FAM149DP, PRNP, NOP10, PRCD, ENSG00000257179, ENSG00000224441, AC087164.1, FADS2,
SMCO2, TMEM41A, MORC2-AS1, GRSF1, GSK3B, LINC01563, LRRC4, PIAS1, CHP1, DDX11L17, SMAD7, AC072062.1, EPB41L4A-DT, RAD21L1, SIX3-AS1, CYB561A3, ENSG00000230955, LRRN4CL, GADD45B, ENSG00000278822, ENSG00000261776, MIR3197, COQ9, UBA6-DT, EVX1,
ATP5POP1, ENSG00000244652, ENSG00000264458, LINC02984, TMEM107, RRAD, ZNF138, PPP1R3C, ENSG00000253120, ENSG00000263017, GSDMD, MAFF, FNDC1, TRPV3, ENSG00000205534, ZNF252P, TAGLN3, ZNF570, LINC02848, HDAC1, SERINC5, PFN2, ATAD1, FOXG1, AC018904.2,
ENSG00000271335, ENSG00000227307, SLITRK4, FAM156A, ENSG00000279048, LINC00592, LACTB2-AS1, RNU6ATAC12P, SLC1A4, SATB1, ENSG00000254828, NKD1, ENSG00000254363, AL591848.4, MFN1, AC011466.1, CDHR2, MROH1, URI1, AC084866.2, LMX1B, ENSG00000261582, IL18R1, CDK8, ZNF440,
ZNF385D, DNAJA3, ANXA10, HIF1A-AS3, HSD52, C6orf120, LOC100533631, POLR2L, PRKCE, GFPT2, MIA2, MIR3684, AC010980.1, CSNK2A1, TSLIG2, LRRTM4-AS1, ADPGK-AS1, ENSG00000236060, HEPACAM, ENSG00000260565, ENSG00000225407, AC111182.1, C22orf31, MCC, RING1,
GPR183, CMTR2, ENSG00000270607, ZNF10, AL162311.3, ENSG00000249738, AC087388.1, AC008060.2, HAND1, DNAJC5, SAXO1, LAGE3, SRXN1, ABHD13, NFX1, CSRP2, NETO1, RNF212B, PALD1, PSMD14, TBC1D8-AS1, NFIB, PARP15, CUL5, MIR3074,
RMI1, YRDC, AC022364.1, PTPN21, TIMCC, AL445307.1, TAF2, AC008438.2, PALM3, CENPK, SELENOI, IDH1, ENSG00000224043, AFG3L1P, ENSG00000237107, TCF12, CCDC125, APTX, WASHC3, ENKD1, LOC400622, AL157371.1, RAB6B, KRTAP27-1, SLAMF9,
MIR4527HG, ENSG00000279758, GSTCD, TRDN, ENSG00000230457, KLC4, CILK1, ENSG00000266379, CCDC169, ENSG00000249307, RNU6-65P, ARRDC3-AS1, SLC25A15, ENSG00000245768, AL117335.1, PIP4K2C, TIGD5, ENSG00000272888, THAP10, TMEM139, GDE1, ENSG00000281126, MKRN3, TTYH3, CEP295NL,
ZNF583, HMGB3P28, PABPC1, AL353813.1, ARHGEF16, TMEM95, UBTFL6, ENSG00000274430, AC135048.3, PHF8, ENSG00000116957, ADD2, NIBAN2, GCC1, DHCR24, CCDC86, ECRG4, AC073651.1, GBP5, PRPF6, ATP5MC2, CMAS, RFT1, ENSG00000232298, ATP1A1,
ENSG00000270177, HOXB5, RNU6-48P, PRKAB1, ZNF354A, LINC01010, ENSG00000180172, ENSG00000266302, SLTM, NANOS1, AP003043.1, ZBTB11-AS1, ALDH1A2, LOC105374593, SETX, COL9A1, CLUHP3, LINC01356, ENSG00000279430, AC034226.1, ZNF573, ENSG00000237139, C11orf58, APOBEC4, H4C11,
ENSG00000159216, NCAM1, ATP5ME, CDC42EP3, SPATA13, NEURL4, AC007881.3, MYT1L, TLE4, AC104232.2, CEP55, UBR2, CNNM2, DTNBP1, AC078777.1, PDLIM1, TRIM64FP, SNHG3, EPHB4, SND1, MIR219A1, RANBP1, ATXN7L3B, CSNK1E, AC005726.3
